# mitotic intra-S DNA damage checkpoint signaling

Organism: Mus musculus
Source: Gene Ontology annotations
Aspect: biological process
Evidence codes: IBA biological aspect of ancestor; IEA electronic annotation; IGI genetic interaction; IMP mutant phenotype; ISO sequence orthology; ISS sequence or structural similarity

A mitotic cell cycle checkpoint that slows DNA synthesis in response to DNA damage by the prevention of new origin firing and the stabilization of slow replication fork progression.

Genes annotated directly (10):
- Msh2 (mutS homolog 2): acts upstream of or within, IGI with Xpc (occurs in keratinocyte; occurs in epidermis) PMID:15533840
- Mre11a (MRE11A homolog A, double strand break repair nuclease): acts upstream of or within, IMP (occurs in fibroblast) PMID:14690604; IMP (occurs in fibroblast) PMID:18614044 | involved in, IBA
- Tipin (timeless interacting protein): involved in, ISS; IEA; ISO
- Timeless (timeless circadian clock 1): involved in, IEA; ISO
- Atf2 (activating transcription factor 2): involved in, ISS; IEA; ISO
- Rad9a (RAD9 checkpoint clamp component A): acts upstream of or within, IGI with UniProtKB:P26306 PMID:9766521 | involved in, IBA
- Xpc (xeroderma pigmentosum, complementation group C): acts upstream of or within, IGI with Msh2 PMID:15533840
- Chek2 (checkpoint kinase 2): involved in, ISS; IEA; ISO
- Nek11 (NIMA (never in mitosis gene a)-related expressed kinase 11): involved in, ISS; IBA; IEA; ISO
- Rad17 (RAD17 checkpoint clamp loader component): involved in, IBA; IEA; ISO

Genes annotated directly: involved in, IBA (7):
Eme2 Hus1b Eme1 Fancd2 Rad9b Mus81 Hus1

Identifier: GO:0031573
Synonyms: intra-S DNA damage checkpoint; mitotic intra-S DNA damage checkpoint; signal transduction involved in intra-S DNA damage checkpoint
Parent terms: is a mitotic DNA damage checkpoint signaling
